GO term: ribonucleoprotein complex
Species: Sus scrofa
Database: Gene Ontology annotations
Description: A macromolecular complex that contains both RNA and protein molecules.
Identifier: GO:1990904
Synonyms: protein-RNA complex; RNA-protein complex; RNP
Parent terms: is a protein-containing complex
Child terms with annotated genes: spliceosomal complex (178); telomerase holoenzyme complex (17); sno(s)RNA-containing ribonucleoprotein complex (25); small nuclear ribonucleoprotein complex (85); ribonuclease P complex (15); preribosome (98); RNAi effector complex (243); multi-eIF complex (1); ribosomal subunit (260); signal recognition particle (13); pre-snoRNP complex (7); translation initiation complex (2); cytosolic translation preinitiation complex (15); histone pre-mRNA 3'end processing complex (4); TERT-RMRP complex (1)
Aspect: cellular component
Further genes annotated only to more specific terms: 815
Evidence codes: IBA biological aspect of ancestor; IEA electronic annotation; ISS sequence or structural similarity

Genes annotated directly (7):
- RBMS3 (RNA binding motif single stranded interacting protein 3): part of, IEA; IBA
- RBMS1 (RNA binding motif single stranded interacting protein 1): part of, IEA; IBA
- RPS3 (ribosomal protein S3): part of, ISS
- RPS9 (ribosomal protein S9): part of, IEA; ISS
- RPLP0 (ribosomal protein lateral stalk subunit P0): part of, ISS; IEA
- RIGI (RNA sensor RIG-I): part of, IEA; ISS
- TOP2A (DNA topoisomerase II alpha): part of, ISS; IEA

Genes annotated directly: part of, IEA (82):
- A0A286ZZT1
- A0A287AJR4
- A0A5G2QBT0
- A0A8W4F7Y1
- A0A8W4FE05
- A0A8W4FF16
- ACTB (actin beta)
- AKAP8L (A-kinase anchoring protein 8 like)
- BOP1 (BOP1 ribosomal biogenesis factor)
- BRCA1 (BRCA1 DNA repair associated)
- CASC3 (CASC3 exon junction complex subunit)
- CELF2 (CUGBP Elav-like family member 2)
- DAZAP1 (DAZ associated protein 1)
- DYRK2 (dual specificity tyrosine phosphorylation regulated kinase 2)
- EEFSEC (eukaryotic elongation factor, selenocysteine-tRNA specific)
- ELAVL1 (ELAV like RNA binding protein 1)
- ELAVL2 (ELAV like RNA binding protein 2)
- ELAVL3 (ELAV like RNA binding protein 3)
- ELAVL4 (ELAV like RNA binding protein 4)
- ERG (ETS transcription factor ERG)
- FMR1 (Fragile X messenger ribonucleoprotein 1)
- GAPDH (glyceraldehyde-3-phosphate dehydrogenase)
- GTF3C1 (general transcription factor IIIC subunit 1)
- HNRNPA1 (heterogeneous nuclear ribonucleoprotein A1)
- HNRNPA3 (heterogeneous nuclear ribonucleoprotein A3)
- HNRNPD (heterogeneous nuclear ribonucleoprotein D)
- HNRNPL (heterogeneous nuclear ribonucleoprotein L)
- HSF1 (heat shock transcription factor 1)
- HSPA8 (heat shock protein family A (Hsp70) member 8)
- IGF2BP1 (insulin like growth factor 2 mRNA binding protein 1)
- ILF2 (interleukin enhancer binding factor 2)
- ILF3 (interleukin enhancer binding factor 3)
- IQGAP1 (IQ motif containing GTPase activating protein 1)
- JAKMIP1 (janus kinase and microtubule interacting protein 1)
- JARID2 (jumonji and AT-rich interaction domain containing 2)
- JMJD6 (jumonji domain containing 6, arginine demethylase and lysine hydroxylase)
- JRK (Jrk helix-turn-helix protein)
- KDM5B (lysine demethylase 5B)
- LARP6 (La ribonucleoprotein 6, translational regulator)
- LARP7 (La ribonucleoprotein 7, transcriptional regulator)
- LRPPRC (leucine rich pentatricopeptide repeat containing)
- LRRK2 (leucine rich repeat kinase 2)
- MRPL41 (mitochondrial ribosomal protein L41)
- MRPS5 (mitochondrial ribosomal protein S5)
- MVP (major vault protein)
- NCBP1 (nuclear cap binding protein subunit 1)
- NCL
- NFATC2 (nuclear factor of activated T cells 2)
- NSRP1 (nuclear speckle splicing regulatory protein 1)
- NUP62 (nucleoporin 62)
- NUP98 (nucleoporin 98 and 96 precursor)
- PABPN1 (poly(A) binding protein nuclear 1)
- PHAX (phosphorylated adaptor for RNA export)
- RNF135 (ring finger protein 135)
- RPL13A (ribosomal protein L13a)
- RPL22 (ribosomal protein L22)
- RPL26 (ribosomal protein L26)
- RPL27 (ribosomal protein L27)
- RPL7 (ribosomal protein L7)
- RPL7A (ribosomal protein L7a)
- RPP21 (ribonuclease P/MRP subunit p21)
- RPS2 (ribosomal protein S2)
- RPS3A (ribosomal protein S3A)
- RPS4X (ribosomal protein S4 X-linked)
- RPS8 (ribosomal protein S8)
- SLBP (stem-loop histone mRNA binding protein)
- SLIRP (SRA stem-loop interacting RNA binding protein)
- SNRNP35 (small nuclear ribonucleoprotein U11/U12 subunit 35)
- SNU13 (small nuclear ribonucleoprotein 13)
- SRRT (serrate, RNA effector molecule)
- SSB (small RNA binding exonuclease protection factor La)
- SUZ12 (SUZ12 polycomb repressive complex 2 subunit)
- TDRD1 (tudor domain containing 1)
- TDRD7 (tudor domain containing 7)
- TEFM (transcription elongation factor, mitochondrial)
- TEP1 (telomerase associated protein 1)
- TUNAR (transmembrane neural differentiation associated intracellular calcium regulator)
- XPO1 (exportin 1)
- XRCC5 (X-ray repair cross complementing 5)
- YBX1 (Y-box binding protein 1)
- ZC3H14 (zinc finger CCCH-type containing 14)
- ZC3H18 (zinc finger CCCH-type containing 18)

Genes annotated directly: part of, IBA (157):
A0A8W4FF33, A0A5G2QPH1, A0A5G2R279, A0A8W4FHS3, A0A5G2RAW1, A0A5G2RAL4, A0A5G2QRY4, A0A5G2QJR9, A0A5G2QEW5, A0A5G2RC16, A0A5G2QIL1, A0A5G2R3D1, A0A8W4FEX2, A0A287BKN6, CELF5, A0A5G2QMS4, A0A5G2R806, A0A5G2R9L7, A0A5G2QK70, RBM45, A0A5G2R8J5, A0A5G2R3F5, A0A5G2QC56, A0A8W4F777, A0A8W4FGV0,
A0A5G2QLX4, A0A5G2QP10, A0A5G2QIS8, ESRP1, A0A5G2R236, A0A5G2R9G1, A0A287AYF4, A0A8W4FKH6, A0A5G2QD88, A0A8D1CWK9, DDX5, A0A5G2Q9I8, A0A8W4FJE7, A0A287BLI3, A0A5G2RMU3, A0A5G2QB84, SECISBP2L, A0A5G2QQH8, A0A5G2R0E9, A0A5G2RA53, A0A8W4FPZ9, A0A8W4FCD4, A0A5G2QTM0, A5Z0F5, A0A5G2QKR4,
A0A5G2RAU5, A0A5G2QTI5, A0A8W4FFK6, A0A8W4FNA2, A0A5G2R2N8, A0A8W4FD87, A0A5G2QND7, A0A5G2QB56, A0A5G2RLJ0, A0A8W4FAL1, A0A5G2QE72, A0A8W4F9R6, A0A5G2R9I3, A0A8W4F6W2, A0A5G2R448, PABPC1L, HNRNPM, A0A8W4FCP6, RBMS2, A0A286ZJ77, A0A8W4FEY6, A0A5G2QJ16, A0A5G2QE19, A0A5G2QWU6, PFKFB1,
A0A5G2R1K5, A0A5G2QYN5, GRSF1, A0A5G2QB01, A0A5G2QSF7, A0A8W4FIM9, I3L5T6, A0A5G2QIY2, A0A8W4FHG9, A0A5G2QXW3, A0A8W4FDI6, A0A8W4FD18, HNRNPH1, A0A8W4FND4, A0A5G2QHF9, A0A5G2QB65, A0A8W4FPL0, CELF6, A0A8W4F6J3, PIH1D1, A0A8D0W9D7, A0A480WZK3, A0A5G2R0P2, DDX17, A0A287BDV6,
A0A8W4FJB2, A0A5G2QVP7, A0A8W4FP62, A0A8D2C813, A0A8W4F691, A0A5G2QAB8, A0A5G2QGX4, A0A5G2QWQ5, ESRP2, A0A5G2QZJ6, A0A5G2QWL3, A0A5G2RJP8, A0A8W4FHB6, A0A8W4FLT6, CELF4, A0A8W4FKP3, A0A5G2QE68, A0A8W4F7E3, A0A8W4F7A2, A0A5G2QY54, A0A5G2QXI5, A0A8W4FG06, A0A8W4FRI7, A0A4X1SFU0, A0A8W4FP91,
A0A5G2QVE0, HNRNPF, A0A5G2RLG2, A0A8W4FGN6, A0A8W4F6D6, A0A8W4F8L2, A0A8D0NVM6, PABPC4L, A0A5G2QH65, A0A5G2QX73, A0A5G2RH22, A0A5G2RJG3, A0A5G2QE83, A0A5G2QYJ8, A0A5G2QI98, A0A287A3R0, A0A8W4FJU0, A0A5G2RG97, A0A5G2R5A7, A0A8W4F8L7, A0A5G2QIX7, A0A8W4FJD4, RBM12B, A0A8W4FND6, RBM12,
A0A8W4FDJ3, A0A287AJ35, A0A8W4FMC4, PABPC5, PIH1D2, A0A5G2QYN4, A0A5G2RJ94

Genes annotated directly: part of, IBA; IEA (8):
- DHX9 (DExH-box helicase 9)
- EEF2 (eukaryotic translation elongation factor 2)
- HNRNPH2 (heterogeneous nuclear ribonucleoprotein H2)
- NPM1 (nucleophosmin 1)
- PABPC1 (poly(A) binding protein cytoplasmic 1)
- RO60 (Ro60, Y RNA binding protein)
- SECISBP2 (SECIS binding protein 2)
- LOC102165761 (heterogeneous nuclear ribonucleoprotein U)
